Organism: Homo sapiens
Source: Enrichr library PFOCR Pathways 2023
Set type: genes read from a pathway figure of a published paper
Resource: https://pfocr.wikipathways.org/

Genes (9):
- LATS1 (large tumor suppressor kinase 1)
- LATS2 (large tumor suppressor kinase 2)
- MST1 (macrophage stimulating 1)
- SAV1 (salvador family WW domain containing protein 1)
- TAFAZZIN (tafazzin, phospholipid-lysophospholipid transacylase)
- TEAD1 (TEA domain transcription factor 1)
- TEAD2 (TEA domain transcription factor 2)
- TEAD3 (TEA domain transcription factor 3)
- TEAD4 (TEA domain transcription factor 4)

Gene set: PMC4638384 F4
Study: PMC4638384
